segmental spinal nerve
Mus musculus, Alliance of Genome Resources curated wild-type expression

Identifier: EMAPA:16990
Parent terms: is a spinal nerve
Child terms with annotated genes: tail segmental spinal nerve (1); spinal nerve dorsal root (10); spinal cord mixed spinal nerve (2); spinal nerve ventral root (10); spinal nerve root (18)
Aspect: anatomical structure

Genes expressed here (17):
- Col28a1 (collagen, type XXVIII, alpha 1): (TS28, immunohistochemistry) PMID:20830809
- Ebf1 (early B cell factor 1): (TS20, immunohistochemistry) PMID:8756438
- Epha4 (Eph receptor A4): (TS19, immunohistochemistry) PMID:10887087
- Fam181b (family with sequence similarity 181, member B): (TS21, RNA in situ) PMID:26407640
- Gpc1 (glypican 1): (TS21, immunohistochemistry) PMID:9438425
- Lhx1 (LIM homeobox protein 1): (TS21, knock-in reporter) PMID:10943837; (TS20, knock-in reporter) PMID:10943837; 1 more
- Lmx1b (LIM homeobox transcription factor 1 beta): (TS19, immunohistochemistry) PMID:10943837; (TS17, immunohistochemistry) PMID:10943837
- Mtmr2 (myotubularin related protein 2): (TS22, RNA in situ) PMID:11867209
- Ncam1 (neural cell adhesion molecule 1): (TS19, immunohistochemistry) PMID:8722511; (TS17, immunohistochemistry) PMID:8722511; 1 more
- Nefm (neurofilament, medium polypeptide): (TS20, immunohistochemistry) PMID:10887087; (TS19, immunohistochemistry) PMID:10943837; 3 more
- Nrp1 (neuropilin 1): (TS20, RNA in situ) PMID:8575331
- Ntrk1 (neurotrophic tyrosine kinase, receptor, type 1): (TS19, immunohistochemistry) PMID:10964465
- Plp1 (proteolipid protein (myelin) 1): (TS17, RNA in situ) PMID:32353175
- Postn (periostin, osteoblast specific factor): (TS20, RNA in situ) PMID:26187852; (TS20, immunohistochemistry) PMID:18040074
- Ptprj (protein tyrosine phosphatase receptor type J): (TS19, RNA in situ) PMID:9823776
- Sema3b (sema domain, immunoglobulin domain (Ig), short basic domain, secreted, (semaphorin) 3B): (TS20, RNA in situ) PMID:8812066
- Sox10 (SRY (sex determining region Y)-box 10): (TS20, immunohistochemistry) PMID:28322798

Further genes annotated to more specific terms (16):
Nefh, Dag1, Lama2, Egr2, Mbp, Itgb1, Sema6a, Sncg, Lama4, Synm, Adgrl2, Itga6, Cdh6, Ngfr, Megf9, Itgb4
